PMC3573729-nl3042917 Si 005.xlsx-OWY Overlap With ANOVA-ORKIN KLF4 KLF4
Homo sapiens, Enrichr library Rummagene transcription factors

Study: PMC3573729
Set type: gene sets mined from supplementary tables of open-access papers
Resource: https://rummagene.com/

Genes (70):
AACS, ABT1, ACTB, ADGRG1, ALAD, ANKRD13A, ANKRD49, APOBR, ATP1A3, BCAT2, CACNA2D3, CAPN2, CCNL1, CDC42EP3, CDIN1, CDK5RAP2, CFDP1, CKLF, CORO1C, CRTAP, CST3, DUSP6, GAA, GART, GATAD2A,
GGA2, GPR135, GRSF1, HCFC1, HNRNPDL, HSPA2, HYAL2, INPPL1, KSR1, LGALS3, LOX, MAN2C1, MICAL1, MLLT6, MNAT1, NDE1, NHERF1, OCLN, PADI2, PRMT3, RAD9A, RASGRP1, RASSF1, RBKS, RNASEH2A,
RTN1, SDC1, SLC39A4, SLCO4C1, SMAD7, SMPD1, SPRED2, SS18, TEAD2, TGFB1, TMC8, TPCN1, TPR, TSPAN14, UBE2D1, UHRF1, VCPIP1, WNT8A, XPO6, ZC3HAV1
